Relations of Homo sapiens WDFY3 in MSigDB transcription factor motif sets, through Pathway Commons

WDFY3 has its expression controlled by AR; ESRRA; JUN; LEF1; MAFG; NFE2; NFE2L1; SF1; SPI1.